GO term: ubiquitin-dependent glycoprotein ERAD pathway
Species: Candida dubliniensis CD36
Database: Gene Ontology annotations
Description: An ERAD pathway whereby endoplasmic reticulum (ER)-resident glycoproteins are targeted for degradation. Includes differential processing of the glycoprotein sugar chains, retrotranslocation to the cytosol and degradation by the ubiquitin-proteasome pathway. A glycoprotein is a compound in which a carbohydrate component is covalently bound to a protein component.
Identifier: GO:0097466
Synonyms: ER-associated glycoprotein degradation; glycoprotein ERAD; gpERAD
Parent terms: is a glycoprotein catabolic process; is a ERAD pathway; is a response to glycoprotein
Aspect: biological process
Evidence codes: IEA electronic annotation

Genes annotated directly (1):
- MNS1 (mannosyl-oligosaccharide 1,2-alpha-mannosidase): acts upstream of or within, IEA
